Organism: Homo sapiens
Source: miEAA, MNDR precursor

microRNAs (1):
hsa-mir-320a

microRNA set: Osteopetrosis
